otospondylomegaepiphyseal dysplasia, autosomal recessive
Danio rerio, Alliance of Genome Resources disease annotations

An osteochondrodysplasia that results from mutations autosomal recessive inheritance of mutations in the COL11A2 gene which results in enlargement of the located in epiphysis in located in hand and located in foot, distinct facial features, platyspondyly and hearing loss.

Identifier: DOID:0080026
Synonyms: chondrodystrophy with sensorineural deafness; Insley-Astley syndrome; mega-epiphyseal dwarfism; megaepiphyseal dwarfism; Nance Insley syndrome; Nance-Sweeney chondrodysplasia
Parent terms: is a autosomal recessive disease; is a sensorineural hearing loss; is a osteochondrodysplasia; is a Dwarfism
Evidence codes: IEA electronic annotation

Associated genes (1):
- col11a2 (collagen, type XI, alpha 2): implicated via orthology, IEA based on COL11A2 (Hsa), Col11a2 (Mmu)
